Organism: Homo sapiens
Source: Harmonizome dataset HMDB Metabolites of Enzymes
Set type: metabolite
Association: protein-metabolite associations by manual literature curation
Measurement: association by literature curation

Genes (34):
APOA1 APOA4 APOA5 APOB APOC3 APOE CD36 CEL CES1 CETP CPT1A CPT1B CPT2 DGAT1 DGAT2 LIPA LIPC LIPE LIPF LIPG LPL MGLL MOGAT1 MOGAT2 MOGAT3
MTTP P4HB PLB1 PNLIP PNLIPRP1 PNLIPRP2 PNPLA3 PNPLA4 SLC27A1

Set: TG(18:1(11Z)/20:4(8Z,11Z,14Z,17Z)/20:2n6)
Link: http://www.hmdb.ca/metabolites/HMDB49605
